microRNA set: WP254 Apoptosis
Species: Homo sapiens
Database: miEAA, miRWalk Pathways mature

microRNAs (186):
hsa-miR-3679-3p, hsa-miR-200b-3p, hsa-miR-1285-3p, hsa-miR-153-3p, hsa-miR-222-3p, hsa-miR-106a-5p, hsa-miR-1296-5p, hsa-miR-125b-5p, hsa-miR-19a-3p, hsa-miR-29c-3p, hsa-miR-425-5p, hsa-miR-205-5p, hsa-miR-203a-3p, hsa-miR-195-5p, hsa-miR-136-5p, hsa-miR-24-2-5p, hsa-miR-26a-5p, hsa-miR-320c, hsa-miR-512-5p, hsa-let-7b-5p, hsa-miR-518a-5p, hsa-miR-223-3p, hsa-miR-449c-5p, hsa-miR-181a-5p, hsa-miR-15a-5p,
hsa-miR-193a-3p, hsa-let-7c-5p, hsa-miR-196a-5p, hsa-miR-769-5p, hsa-miR-148b-5p, hsa-miR-193a-5p, hsa-miR-21-5p, hsa-miR-376c-3p, hsa-miR-185-5p, hsa-miR-330-5p, hsa-miR-877-5p, hsa-miR-96-5p, hsa-let-7e-5p, hsa-miR-608, hsa-miR-192-5p, hsa-let-7f-5p, hsa-miR-423-3p, hsa-miR-10b-5p, hsa-miR-138-5p, hsa-miR-30a-5p, hsa-miR-378a-3p, hsa-miR-320a-3p, hsa-miR-296-5p, hsa-miR-1-3p, hsa-miR-429,
hsa-miR-504-5p, hsa-miR-133a-3p, hsa-miR-342-3p, hsa-miR-494-3p, hsa-miR-99a-5p, hsa-miR-143-3p, hsa-miR-193b-3p, hsa-miR-3929, hsa-miR-423-5p, hsa-miR-661, hsa-miR-199a-5p, hsa-miR-23b-3p, hsa-miR-141-3p, hsa-mir-491, hsa-miR-320b, hsa-miR-210-3p, hsa-miR-25-3p, hsa-miR-302c-3p, hsa-miR-93-5p, hsa-miR-148b-3p, hsa-miR-181d-5p, hsa-miR-361-5p, hsa-miR-186-5p, hsa-miR-34a-5p, hsa-miR-20a-5p,
hsa-miR-18a-3p, hsa-miR-181c-5p, hsa-miR-302b-3p, hsa-miR-30e-3p, hsa-miR-10a-5p, hsa-miR-135a-5p, hsa-miR-1301-3p, hsa-miR-146b-5p, hsa-miR-483-3p, hsa-miR-133b, hsa-miR-331-3p, hsa-miR-940, hsa-miR-29a-3p, hsa-miR-18a-5p, hsa-miR-218-5p, hsa-miR-29b-3p, hsa-miR-103a-3p, hsa-miR-324-5p, hsa-miR-101-3p, hsa-miR-122-5p, hsa-miR-106b-5p, hsa-miR-132-3p, hsa-miR-892b, hsa-miR-876-3p, hsa-miR-204-5p,
hsa-miR-148a-3p, hsa-miR-30d-5p, hsa-miR-744-5p, hsa-miR-145-5p, hsa-miR-130b-3p, hsa-miR-497-5p, hsa-miR-30c-5p, hsa-miR-146a-5p, hsa-miR-100-5p, hsa-miR-214-3p, hsa-miR-155-5p, hsa-miR-19b-3p, hsa-miR-512-3p, hsa-miR-139-5p, hsa-miR-196b-5p, hsa-miR-454-3p, hsa-miR-449a, hsa-miR-1226-3p, hsa-miR-630, hsa-miR-615-3p, hsa-miR-24-3p, hsa-miR-485-5p, hsa-miR-346, hsa-miR-32-5p, hsa-miR-542-3p,
hsa-miR-34b-3p, hsa-miR-27a-3p, hsa-let-7a-5p, hsa-miR-612, hsa-miR-373-3p, hsa-miR-582-5p, hsa-miR-484, hsa-miR-92a-3p, hsa-miR-19b-1-5p, hsa-miR-7-5p, hsa-let-7c, hsa-let-7g-5p, hsa-miR-34a-3p, hsa-miR-98-5p, hsa-miR-302d-3p, hsa-miR-365a-3p, hsa-miR-935, hsa-miR-877-3p, hsa-let-7d-5p, hsa-miR-708-5p, hsa-miR-22-3p, hsa-miR-15b-5p, hsa-miR-152-3p, hsa-miR-215-5p, hsa-miR-30e-5p,
hsa-miR-34c-5p, hsa-miR-26b-5p, hsa-miR-383-5p, hsa-miR-491-5p, hsa-miR-16-5p, hsa-miR-615-5p, hsa-miR-455-3p, hsa-miR-17-5p, hsa-miR-421, hsa-miR-150-5p, hsa-miR-221-3p, hsa-let-7f-2-3p, hsa-miR-124-3p, hsa-miR-194-5p, hsa-miR-34b-5p, hsa-miR-93-3p, hsa-miR-302a-3p, hsa-miR-380-5p, hsa-miR-296-3p, hsa-miR-183-5p, hsa-miR-182-5p, hsa-miR-375-3p, hsa-miR-200c-3p, hsa-miR-18b-5p, hsa-miR-9-5p,
hsa-miR-376a-3p, hsa-miR-335-5p, hsa-miR-340-5p, hsa-miR-125a-5p, hsa-miR-605-5p, hsa-miR-149-5p, hsa-miR-128-3p, hsa-miR-451a, hsa-miR-181b-5p, hsa-miR-149-3p, hsa-miR-151a-3p
